GO term: carbohydrate catabolic process
Species: Bos taurus
Database: Gene Ontology annotations
Description: The chemical reactions and pathways resulting in the breakdown of carbohydrates, any of a group of organic compounds based of the general formula Cx(H2O)y.
Identifier: GO:0016052
Synonyms: carbohydrate breakdown; carbohydrate catabolism; carbohydrate degradation; catabolic carbohydrate metabolic process; catabolic carbohydrate metabolism
Parent terms: is a carbohydrate metabolic process; is a catabolic process
Child terms with annotated genes: polysaccharide catabolic process (13); glycolytic process (31); oligosaccharide catabolic process (9); alditol catabolic process (6); monosaccharide catabolic process (26)
Aspect: biological process
Evidence codes: IBA biological aspect of ancestor; IEA electronic annotation; ISS sequence or structural similarity

Genes annotated directly (5):
- CTBS (chitobiase): involved in, IEA
- ENOSF1 (enolase superfamily member 1): involved in, IEA; ISS; IBA
- GBA3 (glucosylceramidase beta 3): involved in, IEA
- LCTL (lactase like): involved in, IEA
- NAGA (alpha-N-acetylgalactosaminidase): involved in, IEA; ISS

Further genes annotated to more specific terms (71):
- ADPGK (ADP dependent glucokinase)
- RBKS (ribokinase)
- NEU1 (neuraminidase 1)
- SORD (sorbitol dehydrogenase)
- GK5 (glycerol kinase 5)
- PFKP (phosphofructokinase, platelet)
- ALDOA (aldolase, fructose-bisphosphate A)
- NEU4 (neuraminidase 4)
- ALDOC (aldolase, fructose-bisphosphate C)
- HSD17B14 (hydroxysteroid 17-beta dehydrogenase 14)
- TPI1 (triosephosphate isomerase 1)
- HKDC1 (hexokinase domain containing 1)
- GCK (glucokinase)
- NUDT5 (nudix hydrolase 5)
- ATG2A (autophagy related 2A)
- LOC112447087 (bisphosphoglycerate mutase)
- LCT (lactase)
- GPD2 (glycerol-3-phosphate dehydrogenase 2)
- GK2 (glycerol kinase 2)
- PGM2 (phosphoglucomutase 2)
- GLB1 (galactosidase beta 1)
- LOC613282 (beta-galactosidase-1-like protein 2)
- PFKFB2 (6-phosphofructo-2-kinase/fructose-2,6-biphosphatase 2)
- PYGM (glycogen phosphorylase, muscle associated)
- PKM (pyruvate kinase M1/2)
- GAPDHS (glyceraldehyde-3-phosphate dehydrogenase, spermatogenic)
- PGK1 (phosphoglycerate kinase 1)
- DHDH (dihydrodiol dehydrogenase)
- PFKM (phosphofructokinase, muscle)
- UCP2 (uncoupling protein 2)
- HK3 (hexokinase 3)
- PYGB (glycogen phosphorylase B)
- ATG12 (autophagy related 12)
- GALM (galactose mutarotase)
- PGAM1 (phosphoglycerate mutase 1)
- ATG3 (autophagy related 3)
- GPI (glucose-6-phosphate isomerase)
- E1B959
- GLB1L3 (galactosidase beta 1 like 3)
- TKFC (triokinase and FMN cyclase)
- STBD1 (starch binding domain 1)
- MPI (mannose phosphate isomerase)
- PHKG2 (phosphorylase kinase catalytic subunit gamma 2)
- GAA (alpha glucosidase)
- PYGL (glycogen phosphorylase L)
- PKLR (pyruvate kinase L/R)
- MAN2C1 (mannosidase alpha class 2C member 1)
- BPGM (bisphosphoglycerate mutase)
- NEU2 (neuraminidase 2)
- RB1CC1 (RB1 inducible coiled-coil 1)
- HK1 (hexokinase 1)
- HK2 (hexokinase 2)
- LRP5 (LDL receptor related protein 5)
- GALE (UDP-galactose-4-epimerase)
- TREH (trehalase)
- SI (sucrase-isomaltase)
- PHKA1 (phosphorylase kinase regulatory subunit alpha 1)
- GK (glycerol kinase)
- ENO4 (enolase 4)
- ENO3 (enolase 3)
- ENO1 (enolase 1)
- ALDOB (aldolase, fructose-bisphosphate B)
- GALK1 (galactokinase 1)
- AGL (amylo-alpha-1, 6-glucosidase, 4-alpha-glucanotransferase)
- NEU3 (neuraminidase 3)
- ENO2 (enolase 2)
- PGAM2 (phosphoglycerate mutase 2)
- PGK2 (phosphoglycerate kinase 2)
- GLB1L (galactosidase beta 1 like)
- GAPDH (glyceraldehyde-3-phosphate dehydrogenase)
- PFKL (phosphofructokinase, liver type)
